EZR-AS1
Homo sapiens, Enrichr library lncHUB lncRNA Co-Expression

Set type: genes whose expression correlates most with the named gene across public RNA-seq samples
Resource: https://amp.pharm.mssm.edu/lnchub/

Genes (100):
ADAM9, ANXA11, AP1G1, AP1S3, AP3B1, ARHGEF35, ARHGEF5, ATP10D, ATXN1L, B4GALT5, BCL10, BTBD7, CAB39, CAPN1, CAPN2, CARMIL1, CAST, CCNYL1, CD2AP, CDC42BPB, CDC42BPG, CDCP1, CDS1, CNDP2, CRIM1,
CTNNA1, CTNND1, CTTNBP2NL, DIAPH1, EPHA2, EPS8L2, EVC, EZR, F2RL1, FAM120A, FAT1, FCHO2, FHIP1A, FLRT3, FRK, GAREM1, GPRC5A, IGF2R, IMPA2, INAVA, IQGAP1, ITGB4, ITPR3, JAK1, KLF3,
LMO7, LRP10, LRRC1, LRRFIP1, LRRN4, MACC1, MCU, MFAP3, MST1R, MVP, MYO1C, MYO1E, MYO5B, MYOF, NCEH1, NDFIP2, NIBAN2, NUMB, OSBPL10, OXSR1, PAQR5, PDCD6IP, PGAM4, PLEKHA7, PLS1,
PTPN3, PTPRK, RAB19, RBM47, RSPH3, SGMS2, SGPP2, SLC25A24, SLC3A1, SLCO4C1, SLK, SNX29, SPTLC1, SPTY2D1, TICAM1, TMBIM1, TMOD3, TNFAIP1, TNFRSF10A, TOR4A, VPS4B, WWC1, ZDHHC5, ZFP91-CNTF, ZNF860
